microRNA set: SPDYA
Species: Homo sapiens
Database: miEAA, miRTarBase mature

microRNAs (1):
- hsa-miR-335-5p
